microRNA set: G protein-coupled receptor activity involved in regulation of postsynaptic membrane potential (GO:0099530)
Species: Homo sapiens
Database: miEAA, GO Annotations indirect mature

microRNAs (46):
hsa-miR-124-3p hsa-miR-1281 hsa-miR-1285-3p hsa-miR-3187-5p hsa-miR-335-5p hsa-miR-3945 hsa-miR-4253 hsa-miR-4505 hsa-miR-4719 hsa-miR-510-3p hsa-miR-513b-5p hsa-miR-5189-5p hsa-miR-5193 hsa-miR-5196-3p hsa-miR-548a-5p hsa-miR-548ab hsa-miR-548ad-5p hsa-miR-548ae-5p hsa-miR-548ak hsa-miR-548am-5p hsa-miR-548ap-5p hsa-miR-548aq-5p hsa-miR-548ar-5p hsa-miR-548as-5p hsa-miR-548au-5p
hsa-miR-548ay-5p hsa-miR-548b-5p hsa-miR-548bb-5p hsa-miR-548c-5p hsa-miR-548d-5p hsa-miR-548h-5p hsa-miR-548i hsa-miR-548j-5p hsa-miR-548n hsa-miR-548o-5p hsa-miR-548w hsa-miR-548y hsa-miR-559 hsa-miR-5787 hsa-miR-582-3p hsa-miR-612 hsa-miR-660-3p hsa-miR-6815-3p hsa-miR-6860 hsa-miR-6862-5p hsa-miR-892b
